# Hnf4g (hepatocyte nuclear factor 4, gamma)

Organism: Mus musculus
Source: ChIP-Atlas target genes
Method: ChIP-seq peaks within 5 kb of the transcription start site, averaged over public experiments; at most 1,000 genes are listed

Genes ranked by mean peak score (1000):
Tcstv3, Brox, Aida, Cldn34d, Asmt, Tmem125, Oasl1, Kpna1, Lypd8l, Sap30l, Pcyt2, Hook2, Trabd2b, Il31ra, Abhd6, Vav3, Cdh12, Actb, Patj, Erich4, Dmac2, Gm5591, Nfe2l2, Dlst, Tubb4b,
Or6c213, Ubald2, Cxcl2, Ttc39c, Cfl1, Grb7, Arpin, Rskr, Gpt, Plekhg6, Lrrc8d, Rbp2, Zbtb43, Prss27, Hsd17b4, St3gal6, Osbpl5, Nudt12, Dglucy, Slc11a2, Ppp2r3a, Aqp1, Slc1a4, Csf2ra, Vmn2r4,
Proz, Selenop, Chn2, Plin1, Slc2a9, Myo15a, Ndst1, Smarcd1, Atp5f1d, Gdf15, Mxi1, Gpx4, Cenpv, Eci3, Plec, Dok4, Reep6, Pcsk4, Slc52a2, Fbxl6, Stard4, Smpdl3b, Chp2, Guca2b, Chd3,
Rara, Serf2, Ucp2, Pdcd6, Trim2, Midn, Nptx1, Scrn2, Gstp3, Galnt7, Cgref1, Wdcp, Slc7a15, Sec23a, Gemin2, D5Ertd579e, Pcnx3, Map3k11, Gp6, Junb, Zfyve21, Xrcc3, Efna1, 2010003K11Rik, Snn,
Pacsin2, Rdh16f2, Palb2, Dctn5, Abhd17c, Cd83, Chmp6, Plag1, R3hdm2, Larp4, Gpank1, D17H6S53E, Csnk2b, Wfs1, P4hb, Vdac1, Tepsin, Ndufaf8, Xkr8, Amn, Mast3, Tle3, Clec2h, Agpat2, Tmem41a,
Slc4a9, Itga3, Tnfsfm13, Tnfsf12, Gphr, Slc35h1, Tmem37, Plk2, Fndc7, Ece1, Lrrc59, Lrp5, Cfb, Arhgdia, Aqp8, Proc, Rbks, Babam2, Pcdh1, Tm6sf2, C2cd2l, Slc35b1, Tsc22d1, Dbp, Slc44a4,
Aspscr1, Ccl25, Cbx8, Hdhd3, Zfp112, Tkfc, Ddb1, Gcsh, Arap1, Nr1i3, Myo7a, Optn, Cnpy1, Plpp2, Ankrd9, Eln, Vmn2r102, Endov, Ankrd28, Spns2, Tmem235, Gapdh, Leap2, Mob3c, Lipe,
Mfn2, Lax1, Gpr37l1, Sepsecs, Pxylp1, Kmt5a, Fam47e, Sardh, Tmem19, Fam110c, Gna11, Aqp3, Kdm6b, Cish, Rdh7, Mb21d2, Acy1, Ap1m1, Bend7, Nat9, Cimip2a, Ddx23, Usp33, Dcaf12, Krtap2-22,
Pttg1ip, Ttc22, Sema6b, Ube2i, Fdxr, Eps8l2, Deaf1, Elac1, Glyctk, Ilrun, Igsf9, Apoa1, Sec24a, Eef2, Naip2, Src, Nyap1, Akr1b7, Pgpep1, Pgap6, Slc7a7, Wdr27, Hrh1, 1600012H06Rik, Plscr3,
Entpd8, Kifc3, Cbln3, Tsc22d4, Tns3, Tnpo3, Rgs3, Slc3a2, Cobl, Cdca7, Micall2, Casz1, Tbcd, Aldh1b1, Iyd, Hectd2, Mapk3, Gdpd3, Hagh, Fahd1, Ppp1r14d, Atp5po, Exoc6, Cimap2, B4galnt2,
Pank3, Naprt, Tnfrsf1a, Il18, Bco2, Zbtb7b, Trim50, Ppp2r5c, 2200002D01Rik, Cndp2, Bst1, Fosl2, Ten1, Smim31, Mgat1, Acox1, Nfatc3, Epn3, Tmem120a, Tcerg1, Brwd1, H2-T27, Plekhf1, Ubc, Pax8,
Synpo2l, Fam3d, Fez2, Prkcd, Zc3h3, Nat2, Nat1, Pink1, Agtpbp1, Cyp2d26, Ciart, Vps51, Catsperh, Srsf2, Mfsd11, Kdelr1, Tfap4, Vmp1, Ptrh2, Arhgap18, Tldc2, Il22ra1, H2-T25, Mia2, Rnf19a,
Bfsp2, Sec22c, Emc9, Zbtb7a, Fam151a, Sephs2, Ciz1, Septin5, Mlec, Rab8a, Tbc1d24, Ces2e, R3hcc1l, Itpripl1, Arhgap17, Rapgef1, Col2a1, H2-T3, Nmi, Ndufs1, Eef1b2, Ube2q1, Ccser2, Rtkn, Mtmr4,
Arg1, Fhip2a, Ticam1, Grin2d, Khk, Pla2g12b, Ifit3b, Blmh, Ccnyl1, Abcd3, Zfand3, Tmem54, Bcar1, Usp2, Tlcd4, Fam50b, Dennd1b, Saa1, Mroh7, Dcun1d1, Galnt6, Ahdc1, Fhip1b, Slc6a20a, Arhgap27,
Apob, Slc2a5, 2900026A02Rik, Smad3, Gpr155, Mafk, Cldn15, Dip2b, Dtx4, Abhd2, Sult2b1, Rxra, Aqp11, Slc25a44, Krtap5-3, Urgcp, Tmem236, Sbf2, Abat, Cndp1, Gltp, Pdlim2, Tuba1c, Lrrc3, Sack1c,
Acad9, Rock2, S100a3, S100a2, Akt2, Mafg, Ciao2b, Ss18l2, Anks4b, Nherf4, Metrnl, Oaz2, Sspn, Trim31, Ttc16, Ptrh1, Dyrk2, Psme2, Cat, Mogat2, C130074G19Rik, Sord, Mlxipl, Ccdc68, Ncoa4,
Nod2, Selenoi, Nr1i2, Creb3l4, Klf6, Adam2, Cyp2d22, Zdhhc1, Gata4, Ctnna1, Misp, Ptafr, Apoc2l, Apoc4, Apoc2, Slc16a5, Neurl4, 2810408A11Rik, Nhlrc2, Dclre1a, Pim1, Ano9, Gal3st1, Adgrd1, Edf1,
Fam98c, Maf, Ptpmt1, Slc35a3, Zcchc14, Tmem217, Tbc1d22b, Nab2, Tha1, Trak1, Vps72, Rhebl1, Pip5k1a, Nudt15, Rhbg, Pepd, Oser1, Psma2, Mrpl32, Tas2r138, Spink1, Slc23a1, Ccdc85c, Cers2, Anxa9,
Adgra3, Slc18b1, Lpp, Ccdc190, Yeats4, Slc25a22, Grtp1, Fermt1, Atp7b, Alg11, Pkig, Tnfsf10, Camsap3, Nudcd1, Eny2, Lztr1, Gpr151, Nudt2, Kif24, Aldh3b1, Bltp3b, H2-T7, Rps27l, Ptk2b, Slc13a4,
Slc16a3, Bcat2, Susd2, Park7, Gnb1, Tfdp2, Sccpdh, Ltb4r2, Cideb, Alyref2, Vapa, Sh3gl2, Spo11, Frg2f1, Foxj3, Farp2, Myo10, Dhrs11, Zfp688, Pck1, Nags, Atp6v0a2, Vwa1, Prdx1, Macir,
Unc5b, Slc26a6, Rbm47, Ifit3, Kdelr2, Rorc, Slc43a2, Ttll10, H2-T13, Cdhr3, Mapk1ip1l, Dpyd, Slc3a1, Cyp4f16, Ablim1, Gstm4, Plcd3, Acbd4, Stxbp6, Mark2, Nadsyn1, Dhcr7, Slc5a4b, Crlf3, Atad5,
Acadl, Pomt2, Gstz1, Pipox, Bcar3, Egln2, Creb3l3, Rdh5, Espn, Bloc1s1, Saxo5, Sucla2, Pex11g, Rab11b, Rnase1, Ppp1r18, Dolpp1, Synpo, Ncor2, Tagln, Rad54l2, Ak3, Mkrn2os, Fam133b, Mocos,
Esrra, Trmt5, Slc38a6, Lpar1, Ddn, Gpatch8, Ttyh2, Tubal3, Taf1d, Fbln5, Bkgd, Rdh9, Baiap2l1, Tprn, Nostrin, Xylb, Trmt61a, Ckb, Alpi, Nfe2, Ipmk, Cisd1, Prxl2b, Zfp143, Alas1,
Lrrc24, C030006K11Rik, Slc22a4, Prss22, Eif5, Ccr9, Apoc3, Apoa4, Slc30a10, Errfi1, Vil1, Magi1, Vcpip1, Perp, Ttc36, Tmem25, Snx9, Atp8b1, Tmbim6, Klhl22, Snf8, Sar1b, Erbb3, Pigr, Hnf1a,
Vwa8, Unc5cl, Armh3, Hacl2, Cox6b2, Polr2h, Hpdl, Clcn2, Slc7a8, Zfp971, Plk5, Fcamr, Thap7, Arhgef18, Tmt1b, Cxcr1, Osr2, Arc, Galm, Ksr1, Muc4, Il17rb, Chdh, Rab24, Prelid1,
Vps26c, Ugt1a8, Wwox, Mrpl2, Klc4, Pde9a, Aldh9a1, Abhd1, Zfp385b, Camk2d, Tjp2, Tmem106a, Pycr3, Sos1, Pdilt, Acsm5, Fsip1, Paqr7, Clcn4, Apoa5, Sgms1, Sh2b3, Idua, Fbp2, Dgkq,
Bend3, Sec13, Pitx3, Picalm, Gbf1, Il11ra1, Galt, Ifnl2, Rcbtb1, Myo5b, Mkln1, Dll1, Zc3h12d, Pstpip2, Slc25a23, Crb3, Xdh, Pnp2, Calml4, Zfp821, Ist1, Fbxl3, H2-K1, Znfx1, Btnl6,
Abcb9, Prr13, Ogfod3, Hexd, Slc6a19, Traf3, Dnmt3a, Rgp1, Gba2, Trak2, Carhsp1, Cdc14b, Wrap53, Trp53, Eif6, Nr2f6, Usp12, Fam169b, Spr, Prss32, Gpat3, Pgd, Fis1, Arl4d, Gpd1,
Eif4e3, Zc3h18, Ctnnb1, Zkscan3, Ing2, Slco2b1, Tnfaip8l3, Cers6, Capn5, Slc27a2, Hadh, Tspan15, Slc19a1, Sec16b, Flvcr1, Tmem139, Casp2, Pkp4, Ehd1, Ccdc148, Bhmt, Tmem219, Sowahb, Pcyt1a, Tmem150b,
Phgr1, Sptssa, Slc12a7, Ano6, Cd82, Prss30, Cebpa, Spats2l, Sec14l1, Plekha7, Zfp827, Thnsl2, Pex16, Large2, Igsf5, Lekr1, Hes2, Fam187b, Ube2c, Polg2, Plcb3, Tnrc18, B3gnt6, Cldn7, Tpk1,
Gchfr, Arhgef7, Tdrd7, Stxbp5, Osgin1, Slc28a1, Slc6a7, Dkk4, Rhog, Tmsb10, Smu1, Hps6, Cyp3a13, Mapkap1, Syne3, Bmp1, Spmip6, Pld1, Myrf, Sgk2, Cpped1, Setd3, Ccnk, Ahnak, Slc47a1,
Ndufaf4, Acot12, Wsb2, Slc5a11, Sema4g, Pm20d1, Lgals8, Efr3b, Ssx2ip, Nfib, G6pc1, Gm7932, Dppa3, Rab31, Pdzd11, Kif4, Papln, Slc39a14, Samd4b, Gmfg, Kif21b, Lif, Themis3, Elmo1, Treh,
Nmnat1, Lzic, 5730409E04Rik, Traf4, Tmem9b, Piwil4, Ndufab1, Mst1, Ap2a2, Tmprss4, Setd5, Lrp1, Hnrnpf, Gga1, Arhgef19, Rassf7, Muc13, Lmntd2, Calm3, Txn1, Abraxas2, Zyx, Kyat1, Qprt, Qtman,
Plekhs1, Ehhadh, Xpr1, Immp2l, 2610528J11Rik, Xpa, Dido1, Nelfcd, Sh2d6, Ifngr1, Pls1, Phospho1, Trip6, Cep170b, Chd9, Spink4, Ston1, Lysmd4, Cilk1, Rassf3, Glt28d2, P3h4, Noct, Fkbp10, 1600014C10Rik,
Slc39a4, Def8, Aprt, Zfp36, Zc3h6, Zfp764l1, Adap2, Tmem185b, Wfdc1, Dock5, Syde1, Gcnt4, Enpp7, Btnl4, Ptgfrn, Ms4a18, Hsd17b6, Dusp12, Sesn1, Cep57l1, Lgalsl, Pou2af2, Spef1, Cenpb, Specc1l,
Neurl3, Nr1h3, Pak1ip1, F11r, Sp1, Sap30, Lrrfip1, Baz2b, Cyp4f40, Lct, Pcmt1, Mapk14, Srrd, Reep4, Hps4, Epha1, Cap1, Hdgf, Dnajb12, Ggt1, Ccdc32, Fchsd2, Islr2, Dnajc19, Uqcc6,
Ccdc71l, Ush1c, Tyw5, Otog, Maip1, Mrpl15, Osbpl6, Tbcel, Hint1, Morn2, Dhx57, Zfp292, Timm13, Pdik1l, Tvp23a, Ensa, Ndufb11b, H2-Q1, Rnf213, Trmt1l, Swt1, BC016579, Acvr2a, Myl12b, Map7,
Gna13, Fabp2, Dgat1, B3gnt3, Unc93a2, Cgn, Rnf103, Tmem86b, Wasf2, Rps3a1, Acsl5, Zfr2, Atcay, Susd1, Styxl1, Sh3d19, Mdh2, Irak2, Ccdc50, Cirbp, Ces2c, Emp1, Acadm, Spsb2, Slc5a12,
Fam180a, Dgkz, Eps8, Lpin2, Gipc2, Dcbld1, Lmbr1, Btnl2, Adipor2, Zfp46, Hyal2, Or2b28, Gpd2, Plpp1, Coro1c, Tef, Sprr2a2, Sprr2a1, Plekhg2, Cldn3, Septin9, Ralgds, Pxdc1, Ctf2, Pole3,
Ankar, Alad, 4933430I17Rik, Smad7, Topors, Tango2, Tzmp1, Pigf, Pgap3, Cript, Cd302, Elmod2, Rgs12, Fmo4, Hyi, Ost4, Nmt1, Emilin1, Chka, Ccdc63, Trim7, Gtf3c2, Eva1c, Nup43, Txn2
